TYRPHOSTIN AG 879
Homo sapiens, Probes & Drugs

Targets (30):
- CHRM1 (cholinergic receptor muscarinic 1): biochemical pActivity 6.45
- HIF1A (hypoxia inducible factor 1 subunit alpha): biochemical pActivity 6.2
- ALDH1A1 (aldehyde dehydrogenase 1 family member A1): biochemical pActivity 4.42
- PMP22 (peripheral myelin protein 22): biochemical pActivity 4.47
- NFKB1 (nuclear factor kappa B subunit 1): biochemical pActivity 4.95
- LEF: biochemical pActivity 5.1
- APEX1 (apurinic/apyrimidinic endodeoxyribonuclease 1): biochemical pActivity 4.35
- HSD17B10 (hydroxysteroid 17-beta dehydrogenase 10): biochemical pActivity 4.65
- MEN1 (menin 1): biochemical pActivity 4.95
- ERBB2 (erb-b2 receptor tyrosine kinase 2): biochemical pActivity 6.0
- TSHR (thyroid stimulating hormone receptor): biochemical pActivity 5.5
- LMNA (lamin A/C): biochemical pActivity 5.85
- BLM (BLM RecQ like helicase): biochemical pActivity 4.75
- CYP3A4 (cytochrome P450 family 3 subfamily A member 4): biochemical pActivity 5.4
- GMNN (geminin DNA replication inhibitor): biochemical pActivity 5.5
- FTL (ferritin light chain): biochemical pActivity 4.9
- THPO (thrombopoietin): biochemical pActivity 5.0
- MTOR (mechanistic target of rapamycin kinase): cellular pActivity 4.61
- HPGD (15-hydroxyprostaglandin dehydrogenase): biochemical pActivity 4.75
- CYP2C19 (cytochrome P450 family 2 subfamily C member 19): biochemical pActivity 5.0
- CYP2D6 (cytochrome P450 family 2 subfamily D member 6 (gene/pseudogene)): biochemical pActivity 4.4
- EPHA3 (EPH receptor A3): cellular pActivity 8.3
- RECQL (RecQ like helicase): biochemical pActivity 4.55
- ALOX15 (arachidonate 15-lipoxygenase): biochemical pActivity 4.7
- KDM4E (lysine demethylase 4E): biochemical pActivity 4.4
- MAPT (microtubule associated protein tau): biochemical pActivity 4.65
- CYP2C9 (cytochrome P450 family 2 subfamily C member 9): biochemical pActivity 7.0
- CYP1A2 (cytochrome P450 family 1 subfamily A member 2): biochemical pActivity 4.9
- NTRK1 (neurotrophic receptor tyrosine kinase 1): biochemical pActivity 5.0
- KMT2A (lysine methyltransferase 2A): biochemical pActivity 4.95
